Organism: Homo sapiens
Source: ChEA3 tissue library, retina
Content: genes co-expressed with the factor in samples of this tissue

Co-expressed genes (300):
ANXA2R, SFTPC, SYT12, CD70, DUSP5P1, PDCD6, NPR1, HOXA6, HOXA7, C19orf33, ETV4, HTATIP2, CGAS, LY6K, FGL1, HOXB6, HOXB2, CAPG, HOXC10, HOXA10, ADGRE5, HOXC9, CITED4, CSGALNACT1, HOXC13,
IL27RA, ITPRIPL2, PGAM1P7, HOXB3, BRIX1, TNFSF9, TEKTIP1, BARHL1, VWDE, SAMD9, MAGEA6, CKLF, HOXC6, ESRP2, CARD10, NSUN2, CTD-2522E6.4, RP11-810P12.1, TRIM7, TSR1, ORC1, MFSD12, P2RX5, SACK1E, MTG2,
STK10, TBX1, PPARG, PKP3, IGFL1P1, IMPA2, ABCC3, GDA, H2AC19, SLC12A3, ACP4, NNMT, GCOM1, SFTPA2, APOBEC3C, RP11-144G6.13, SFTPA1, CDSN, H2BC12, SSRP1, RP11-470B22.1, PRTN3, TINCR, HOXC5, HOXC11,
HOXA5, PA2G4P4, BP-2171C21.5, CGA, PITX1, HOXB4, TFRC, OSBPL5, SUV39H1, CEP72, SLC1A5, MYPN, RP11-343C2.10, CIMAP1B, SPC24, CTC-479C5.11, PRR13P1, C15orf62, FERMT1, RP11-145E5.5, RP11-139E19.2, UBL5P4, EN2, MISP, RP11-1021N1.1,
MYC, CPS1, ZNF707, GJB3, ART1, H2AJ, MCRIP2P1, AC087762.1, TRMT2B, NFKBID, SLC25A19, NAGPA, COLGALT1, PSCA, RP1-169K13.3, HOXA13, PAGE1, HOXA11, MID1IP1, LRP5L, MAGEB2, H4C9, DUSP9, MRPS35P3, C11orf86,
HMGN1P2, LAMB3, BUD23, HEATR3, CT83, PRDM15, ALPI, ALPP, AKAP8P1, CCN5, OTULIN, TMPRSS9, MAGEA3, SNX18P2, ISG20, ALPG, RPS24P17, RP3-406C18.1, HOXA10-HOXA9, S100P, CTC-295J13.3, TLX3, ATP8B3, PRSS21, RAP2CP1,
ZFHX3, CYB5B, CHEK2, HMG20B, AC006116.20, RP11-599B13.9, PCSK9, PRR13P2, RP11-736N17.9, RP1-85D24.1, NPY4R2, LY6E, GART, MAGEB6, HOXD9, SLC35G6, FOXN1, AL022578.1, UCK2, MOCOS, NOTUM, AC016577.1, RP11-471M2.4, HAUS7, CTAGE4,
HSD17B10, CTD-2547E10.6, POU2AF2, BST2, PRKAA1, RHOG, CLPTM1L, HOXA4, PNKDP1, ARRDC2, RP11-748H22.1, HHEX, CYBA, RP11-762N20.1, NPNT, FTSJ1, SPINK6, RP11-354B3.1, H2BC7, H3P26, MAGEA9, AL356585.1, AL356585.2, HOXC12, MYO19,
MICB, H2AC12, AADAC, ID1, RRM2P4, BRD9, AC012314.19, EIF1P4, GPRC5D, ENPP7, IGHV1OR15-4, RP11-361C13.1, TPT1P12, RP11-59H7.1, GOLPH3, PTGES, POLR1E, AC006130.4, RASIP1, H3C15, H3C14, PRR23A, HDAC8, ATP6V0CP1, CTB-159G17.4,
HAUS8, RPL7P14, AC007326.1, ZNF584, ALPK2, RBPMSLP, SVEP1, FZD10, TARS1, TRAF2, MBNL3, USP9YP13, KRT8P47, MRPL36, HOXA9, PPAN, CRIP1, DNAJC21, AKIRIN1P2, AL589743.1, CTD-2116N17.1, PASD1, SLC16A5, PRAC2, SP140L,
GNL3L, AC092570.1, CDT1, CTD-2036J7.1, LBX2, PSORS1C2, ASB9, ANXA8, PIM3, RPL18P13, RNF223, EPGN, CRLF2, CTAGE8, CTD-2139B15.1, SLC43A3, RPL8, TNFRSF10A, SECTM1, ZNF341, MAFF, DNAJA3, MTND3P1, SFN, LRFN4,
FOXL2, CTD-2165H16.3, H3C13, EBP, SLC25A24P1, ICAM5, DNMT3L, PRPS2, BTN3A1, HOXD11, RP11-313M3.1, JUP, ZBTB45P2, RECQL4, MICE, AGFG2, EIF3FP1, MYO7B, RRM1, NPY4R, SAPCD2P3, SSU72P6, POU5F1, CTB-75G16.1, TBXA2R

Transcription factor: HOXB7 (homeobox B7)
